# Dysautonomia

Organism: Homo sapiens
Source: Harmonizome dataset DisGeNET Gene-Disease Associations
Set type: disease
Association: gene-disease associations curated from genetic association studies
Measurement: genetic association by data aggregation from genome-wide association and other genetic association studies

Dysfunction of the autonomic nervous system. (Human Phenotype Ontology, HP_0002459)

Genes (147):
NR1I2, CALM2, MECP2, CALM1, BDNF, ACE, VPS11, FMR1, PARK7, ELK3, SHBG, NGFR, SELENBP1, UCHL1, SLC6A2, EHMT1, IL6, RIDA, TAC1, TP63, SMN2, NECTIN1, KCNQ1, SNCG, GLA,
VPS13C, CSF2, CHRNA3, KIF5A, DNAJC6, FBXO7, LRRK2, PIK3CD, SNCA, MAPK3, TCF4, TSPYL1, BRAT1, TM7SF2, FGF10, AGT, P4HTM, PODXL, CCHCR1, SNTA1, LAMC2, ACHE, SLC52A2, SMN1, TTR,
CAV3, CASS4, HTRA2, NEUROD1, LIFR, GFAP, ADAM17, PINK1, USH2A, MTHFS, RMND1, ANGPT2, GLP1R, MAPT, COMT, SCN10A, AQP4, ST20-MTHFS, PMP22, SNCB, RET, SCN11A, PIK3CA, TPSAB1, SCN4B,
PHOX2B, ARID1B, BPIFA2, ZGLP1, RAMP1, SOX10, TRDN, FAP, SCN9A, PHIP, SCN3A, WFS1, KCNE2, SCN5A, STXBP3, AKAP9, AAAS, GCG, MSMB, SLC6A3, IGF1, REG1A, PSPH, VAPB, KCNH2,
EPHB1, GABBR2, CISD2, CPT2, TPO, ECE1, NGF, ATP6AP2, GAD1, DBH, KCNE1, CCT5, KCNJ5, ATXN3, TLR2, ELP1, PRNP, PRKN, NOS1AP, PSPN, WNK1, ALX3, SLC52A3, NPPC, QRICH1,
SPTLC1, KLF2, CST3, SGCD, ASCL1, ANGPT1, VPS51, IGHMBP2, LEP, WDR45, ATL1, AGTR1, TXN2, GAD2, SLC18A2, TUBB3, ANK2, PIK3CG, REN, REM1, LMNB1, PIK3CB

Link: https://www.disgenet.org/browser/0/1/0/C0013363
